Organism: Homo sapiens
Source: Enrichr library PFOCR Pathways 2023
Set type: genes read from a pathway figure of a published paper
Resource: https://pfocr.wikipathways.org/

Genes (18):
- CDK4 (cyclin dependent kinase 4)
- HLA-G (major histocompatibility complex, class I, G)
- STAT3 (signal transducer and activator of transcription 3)
- GPC5 (glypican 5)
- CCL12
- HIF1A (hypoxia inducible factor 1 subunit alpha)
- ABL2 (ABL proto-oncogene 2, non-receptor tyrosine kinase)
- H2-M3
- AXL (AXL receptor tyrosine kinase)
- DACH1 (dachshund family transcription factor 1)
- FGF1 (fibroblast growth factor 1)
- CCL2 (C-C motif chemokine ligand 2)
- MTOR (mechanistic target of rapamycin kinase)
- NOTCH3 (notch receptor 3)
- JAK3 (Janus kinase 3)
- PCDH10 (protocadherin 10)
- CCL18 (C-C motif chemokine ligand 18)
- CDK6 (cyclin dependent kinase 6)

Gene list: PMC7867281 F1
Study: PMC7867281
